Organism: Homo sapiens
Source: miEAA, NPInter mature

microRNAs (92):
hsa-miR-34c-3p, hsa-miR-499a-3p, hsa-miR-142-3p, hsa-miR-944, hsa-miR-7-2-3p, hsa-miR-548s, hsa-miR-34a-3p, hsa-miR-4302, hsa-miR-3190-5p, hsa-miR-513b-5p, hsa-miR-449a, hsa-miR-603, hsa-miR-10b-3p, hsa-miR-1279, hsa-miR-450b-3p, hsa-miR-422a, hsa-miR-302a-3p, hsa-miR-507, hsa-miR-196a-3p, hsa-miR-378a-3p, hsa-miR-581, hsa-miR-143-3p, hsa-miR-3145-3p, hsa-miR-628-3p, hsa-miR-15a-3p,
hsa-miR-302b-3p, hsa-miR-582-3p, hsa-miR-1915-3p, hsa-miR-497-3p, hsa-miR-103a-2-5p, hsa-miR-3153, hsa-miR-548d-3p, hsa-miR-342-3p, hsa-miR-127-3p, hsa-miR-708-3p, hsa-miR-376a-5p, hsa-miR-16-1-3p, hsa-miR-409-3p, hsa-miR-17-3p, hsa-miR-649, hsa-miR-195-3p, hsa-miR-483-3p, hsa-miR-4275, hsa-miR-181b-5p, hsa-miR-216a-3p, hsa-miR-107, hsa-miR-224-3p, hsa-miR-619-3p, hsa-miR-125a-3p, hsa-miR-3121-3p,
hsa-miR-599, hsa-miR-10a-3p, hsa-miR-199b-3p, hsa-miR-9-3p, hsa-miR-643, hsa-miR-508-3p, hsa-miR-4307, hsa-miR-15b-3p, hsa-miR-378c, hsa-miR-223-3p, hsa-miR-885-3p, hsa-miR-96-3p, hsa-miR-199a-3p, hsa-miR-490-3p, hsa-miR-330-3p, hsa-miR-545-3p, hsa-miR-6835-3p, hsa-miR-378b, hsa-miR-449b-3p, hsa-miR-181a-3p, hsa-miR-557, hsa-miR-1271-5p, hsa-miR-656-3p, hsa-miR-4280, hsa-miR-519e-3p,
hsa-miR-325, hsa-miR-1282, hsa-miR-548p, hsa-miR-3120-3p, hsa-miR-182-3p, hsa-miR-4325, hsa-miR-935, hsa-miR-3163, hsa-miR-629-3p, hsa-miR-302d-3p, hsa-miR-105-3p, hsa-miR-3149, hsa-miR-424-3p, hsa-miR-186-3p, hsa-miR-129-2-3p, hsa-miR-4255, hsa-miR-324-3p

microRNA set: RAB6A
